Organism: Homo sapiens
Source: Gene Ontology annotations
Aspect: biological process
Evidence codes: IDA direct assay; IEA electronic annotation; IMP mutant phenotype; ISS sequence or structural similarity

Genes annotated directly (3):
- VNN1 (vanin 1): involved in, IEA; ISS PMID:15282320
- SFPQ (splicing factor proline and glutamine rich): involved in, IDA PMID:15790595
- SOD1 (superoxide dismutase 1): involved in, IMP PMID:12551919

Further genes annotated to more specific terms (4):
MCL1, FBXW7, MMP2, ADCY10

GO term: positive regulation of oxidative stress-induced intrinsic apoptotic signaling pathway
Any process that activates or increases the frequency, rate or extent of an oxidative stress-induced intrinsic apoptotic signaling pathway.
Identifier: GO:1902177
Synonyms: positive regulation of intrinsic apoptotic signaling pathway in response to oxidative stress; up regulation of intrinsic apoptotic signaling pathway in response to oxidative stress; up-regulation of intrinsic apoptotic signaling pathway in response to oxidative stress; upregulation of intrinsic apoptotic signaling pathway in response to oxidative stress
Parent terms: is a regulation of oxidative stress-induced intrinsic apoptotic signaling pathway; is a positive regulation of intrinsic apoptotic signaling pathway
Regulates: positively regulates intrinsic apoptotic signaling pathway in response to oxidative stress
Child terms with annotated genes: positive regulation of oxidative stress-induced neuron intrinsic apoptotic signaling pathway (4)
